# steroid dehydrogenase activity

Organism: Caenorhabditis elegans
Source: Gene Ontology annotations
Aspect: molecular function
Evidence codes: IDA direct assay

Catalysis of an oxidation-reduction (redox) reaction in which one substrate is a sterol derivative.

Genes annotated directly (1):
- dhs-16 (3beta-hydroxysteroid dehydrogenase dhs-16): enables, IDA PMID:22505847

Further genes annotated to more specific terms (9):
ard-1, dhs-11, dhs-25, dhs-5, hsd-1, let-767, srdf-2.1, srdf-2.2, ZK1251.3

Identifier: GO:0016229
Parent terms: is a oxidoreductase activity
Child terms with annotated genes: steroid dehydrogenase activity, acting on the CH-OH group of donors, NAD or NADP as acceptor (6); steroid dehydrogenase activity, acting on the CH-CH group of donors (3)
